Gene list: nrs
Species: Homo sapiens
Database: Harmonizome dataset GeneRIF Biological Term Annotations
Set type: biological term
Association: gene-biological term associations from literature-supported statements describing functions of genes
Measurement: association by literature curation

Genes (8):
NR2E1 NR2E3 NR2F1 NR2F2 NR2F6 NR4A2 NSD1 SRSF1
